# Rad17 RFC-like complex

Organism: Drosophila melanogaster
Source: Gene Ontology annotations
Aspect: cellular component
Evidence codes: IBA biological aspect of ancestor; ISS sequence or structural similarity

A pentameric protein complex related to replication factor C, which loads a trimeric complex of checkpoint proteins (known as the checkpoint clamp or 9-1-1 complex) onto DNA at damage sites; functions in DNA damage cell cycle checkpoints. In Schizosaccharomyces pombe the subunits are known as Rad17, Rfc2, Rfc3, Rfc4, and Rfc5, while in Saccharomyces cerevisiae the subunits are known as Rad24p, Rfc2p, Rfc3p, Rfc4p, and Rfc5p.

Genes annotated directly (1):
- Rad17 (Rad17): part of, ISS; IBA

Identifier: GO:0031389
Synonyms: Rad17-RFC; Rad17-RLC; Rad24p RFC-like complex; RFC (Rad17)
Parent terms: is a protein-containing complex; part of chromosome
